Relations of Homo sapiens COPRS in curated interaction databases, through Pathway Commons

COPRS interacts with ACAD11 (BioGRID) [PMID 33961781]; ADCYAP1 (IntAct/BioGRID) [PMID 26186194, 28514442]; ARRB2 (IntAct/BioGRID) [PMID 17620599]; ATE1 (BioGRID) [PMID 33961781]; AURKA (IntAct/BioGRID) [PMID 28514442]; C1orf115 (BioGRID) [PMID 33961781]; C9orf40 (BioGRID) [PMID 33961781]; CBFB (BioGRID) [PMID 22193545]; CCDC33 (BioGRID) [PMID 33961781]; CHTOP (BioGRID) [PMID 33961781]; CIRBP (IntAct/BioGRID) [PMID 28514442, 33961781]; CLNS1A (BioGRID) [PMID 33961781, 35271311]; CTBP1 (IntAct) [PMID 31041561]; DOK2 (IntAct/BioGRID) [PMID 31980649]; EGLN3 (BioGRID) [PMID 26972000]; EHMT1 (BioGRID) [PMID 33961781]; EHMT2 (BioGRID) [PMID 33961781]; EPB41L3 (BioGRID) [PMID 33961781]; EWSR1 (BioGRID) [PMID 24999758]; FARP2 (IntAct/BioGRID) [PMID 28514442]; FBL (IntAct/BioGRID) [PMID 26186194, 28514442, 33961781]; FOXRED1 (IntAct/BioGRID) [PMID 28514442, 33961781]; GAR1 (IntAct/BioGRID) [PMID 26186194, 26496610, 28514442, 33961781]; H3-4 (BioGRID) [PMID 18404153]; H3C1 (IntAct/BioGRID) [PMID 18404153, 26527279].
COPRS interacts with H3C10 (IntAct/BioGRID) [PMID 18404153, 26527279]; H3C11 (IntAct/BioGRID) [PMID 18404153, 26527279]; H3C12 (IntAct/BioGRID) [PMID 18404153, 26527279]; H3C2 (IntAct/BioGRID) [PMID 18404153, 26527279]; H3C3 (IntAct/BioGRID) [PMID 18404153, 26527279]; H3C4 (IntAct/BioGRID) [PMID 18404153, 26527279]; H3C6 (IntAct/BioGRID) [PMID 18404153, 26527279]; H3C7 (IntAct/BioGRID) [PMID 18404153, 26527279]; H3C8 (IntAct/BioGRID) [PMID 18404153, 26527279]; H4C1 (IntAct/BioGRID) [PMID 18404153]; H4C11 (IntAct/BioGRID) [PMID 18404153]; H4C12 (IntAct/BioGRID) [PMID 18404153]; H4C13 (IntAct/BioGRID) [PMID 18404153]; H4C14 (IntAct/BioGRID) [PMID 18404153]; H4C15 (IntAct/BioGRID) [PMID 18404153]; H4C16 (IntAct/BioGRID) [PMID 18404153]; H4C2 (IntAct/BioGRID) [PMID 18404153]; H4C3 (IntAct/BioGRID) [PMID 18404153]; H4C4 (IntAct/BioGRID) [PMID 18404153]; H4C5 (IntAct/BioGRID) [PMID 18404153]; H4C6 (IntAct/BioGRID) [PMID 18404153]; H4C8 (IntAct/BioGRID) [PMID 18404153]; H4C9 (IntAct/BioGRID) [PMID 18404153]; HAUS4 (BioGRID) [PMID 33961781]; HNRNPH1 (BioGRID) [PMID 33961781, 35271311].
COPRS interacts with HNRNPH2 (BioGRID) [PMID 33961781]; IL6R (IntAct/BioGRID) [PMID 28514442, 33961781]; KDM4D (IntAct/BioGRID) [PMID 24981860]; LACTB (IntAct/BioGRID) [PMID 28514442, 33961781]; LSM3 (BioGRID) [PMID 33961781]; LSM4 (BioGRID) [PMID 33961781]; LSM6 (IntAct/BioGRID) [PMID 28514442, 33961781]; MAPT (IntAct) [PMID 35063084]; MEMO1 (IntAct/BioGRID) [PMID 28514442]; MOV10 (BioGRID) [PMID 22658674]; NEK4 (IntAct/BioGRID) [PMID 25798074]; NOS2 (BioGRID) [PMID 23438482]; NUDCD2 (BioGRID) [PMID 32665550]; NXF1 (BioGRID) [PMID 22658674]; PCBP3 (BioGRID) [PMID 33961781]; PIK3R2 (IntAct) [PMID 28169297]; PRMT1 (BioGRID) [PMID 34728620]; PRMT5 (IntAct/BioGRID) [PMID 18404153, 22193545, 33624332, 33961781]; RAB5A (IntAct/BioGRID) [PMID 31980649]; RBFOX1 (IntAct/BioGRID) [PMID 28514442, 33961781]; RBFOX2 (IntAct/BioGRID) [PMID 26186194, 28514442, 33961781]; RECQL4 (BioGRID) [PMID 29229926]; RIOK1 (IntAct/BioGRID) [PMID 32707033, 33961781]; RPL15 (IntAct/BioGRID) [PMID 28514442, 33961781]; RPLP1 (BioGRID) [PMID 24981860].
COPRS interacts with RPS2 (IntAct/BioGRID) [PMID 26186194, 28514442, 33961781]; RUNX1 (BioGRID) [PMID 22193545]; SHMT2 (BioGRID) [PMID 22658674]; SLU7 (BioGRID) [PMID 33961781]; SMURF1 (BioGRID) [PMID 23184937]; SNAI1 (BioGRID) [PMID 29331416]; SNRPB (BioGRID) [PMID 33961781, 35271311]; SNRPD3 (BioGRID) [PMID 33961781]; SNRPN (IntAct/BioGRID) [PMID 28514442, 33961781]; TRIM25 (IntAct) [PMID 28169297]; UBQLN2 (BioGRID) [PMID 30442662]; USP39 (IntAct/BioGRID) [PMID 19615732]; VBP1 (IntAct/BioGRID) [PMID 28514442, 33961781]; VIRMA (BioGRID) [PMID 29507755]; WDR77 (BioGRID) [PMID 28977470, 33961781]; WIZ (IntAct/BioGRID) [PMID 26496610, 33961781]; ZRANB1 (BioGRID) [PMID 35944360].
COPRS is in a complex with CBFB (CORUM) [PMID 22193545]; PRMT5 (IntAct/CORUM) [PMID 14681455, 18404153, 21081503, 22193545, 33624332, 34358446]; RUNX1 (CORUM) [PMID 22193545]; WDR77 (IntAct) [PMID 14681455, 21081503, 33624332, 34358446].